Organism: Homo sapiens
Source: miEAA, miRTarBase mature

microRNAs (68):
hsa-miR-149-3p, hsa-miR-3913-5p, hsa-miR-3689a-3p, hsa-miR-6799-5p, hsa-miR-4441, hsa-miR-8085, hsa-miR-4798-3p, hsa-miR-6870-5p, hsa-miR-2277-3p, hsa-miR-30c-1-3p, hsa-miR-1249-5p, hsa-miR-6875-5p, hsa-miR-6798-5p, hsa-miR-181d-5p, hsa-miR-6883-5p, hsa-miR-4723-5p, hsa-miR-6884-5p, hsa-miR-4728-5p, hsa-miR-4663, hsa-miR-6807-5p, hsa-miR-4270, hsa-miR-7111-5p, hsa-miR-1199-5p, hsa-miR-887-5p, hsa-miR-449a,
hsa-miR-6751-3p, hsa-miR-30b-3p, hsa-miR-665, hsa-miR-4478, hsa-miR-5190, hsa-miR-1273h-5p, hsa-miR-6797-5p, hsa-miR-181c-5p, hsa-miR-6780a-5p, hsa-miR-3126-5p, hsa-miR-181b-5p, hsa-miR-34a-5p, hsa-miR-1271-5p, hsa-miR-449b-5p, hsa-miR-181a-5p, hsa-miR-6513-5p, hsa-miR-3689c, hsa-miR-3929, hsa-miR-182-5p, hsa-miR-6754-5p, hsa-miR-450a-1-3p, hsa-miR-6785-5p, hsa-miR-5698, hsa-miR-6825-5p, hsa-miR-6760-5p,
hsa-miR-485-5p, hsa-miR-7845-5p, hsa-miR-7106-5p, hsa-miR-6779-5p, hsa-miR-30c-2-3p, hsa-miR-6788-5p, hsa-miR-3122, hsa-miR-548au-3p, hsa-miR-3689b-3p, hsa-miR-542-3p, hsa-miR-96-5p, hsa-miR-6731-5p, hsa-miR-34c-5p, hsa-miR-6795-5p, hsa-miR-7977, hsa-miR-3175, hsa-miR-6887-5p, hsa-miR-383-3p

microRNA set: CCL22
